Organism: Homo sapiens
Source: Harmonizome dataset PID Pathways
Set type: pathway
Association: protein-pathway associations from curated pathways
Measurement: association by literature curation

Genes (57):
- ABL1 (ABL proto-oncogene 1, non-receptor tyrosine kinase)
- AKT1 (AKT serine/threonine kinase 1)
- ATM (ATM serine/threonine kinase)
- ATR (ATR checkpoint kinase)
- CCNA2 (cyclin A2)
- CCNG1 (cyclin G1)
- CDK2 (cyclin dependent kinase 2)
- CHEK1 (checkpoint kinase 1)
- CHEK2 (checkpoint kinase 2)
- COP1 (COP1 E3 ubiquitin ligase)
- CREBBP (CREB binding lysine acetyltransferase)
- CSE1L (chromosome segregation 1 like)
- CSNK1A1 (casein kinase 1 alpha 1)
- CSNK1D (casein kinase 1 delta)
- CSNK1G1 (casein kinase 1 gamma 1)
- CSNK1G2 (casein kinase 1 gamma 2)
- CSNK1G3 (casein kinase 1 gamma 3)
- DAXX (death domain associated protein)
- DYRK2 (dual specificity tyrosine phosphorylation regulated kinase 2)
- E4F1 (E4F transcription factor 1)
- EP300 (EP300 lysine acetyltransferase)
- FBXO11 (F-box protein 11)
- GSK3B (glycogen synthase kinase 3 beta)
- HIPK2 (homeodomain interacting protein kinase 2)
- HUWE1 (HECT, UBA and WWE domain containing E3 ubiquitin protein ligase 1)
- KAT2B (lysine acetyltransferase 2B)
- KAT5 (lysine acetyltransferase 5)
- KAT8 (lysine acetyltransferase 8)
- KMT5A (lysine methyltransferase 5A)
- MAPK14 (mitogen-activated protein kinase 14)
- MAPK8 (mitogen-activated protein kinase 8)
- MAPK9 (mitogen-activated protein kinase 9)
- MDM2 (MDM2 proto-oncogene)
- MDM4 (MDM4 regulator of p53)
- NEDD8 (NEDD8 ubiquitin like modifier)
- PIN1 (peptidylprolyl cis/trans isomerase, NIMA-interacting 1)
- PPM1D (protein phosphatase, Mg2+/Mn2+ dependent 1D)
- PPP1R13L (protein phosphatase 1 regulatory subunit 13 like)
- PPP2CA (protein phosphatase 2 catalytic subunit alpha)
- PRKCD (protein kinase C delta)
- PRMT5 (protein arginine methyltransferase 5)
- PTPA (protein phosphatase 2 phosphatase activator)
- RASSF1 (Ras association domain family member 1)
- RCHY1 (ring finger and CHY zinc finger domain containing 1)
- RPL11 (ribosomal protein L11)
- RPL23 (ribosomal protein L23)
- RPL5 (ribosomal protein L5)
- SETD7 (SET domain containing 7, histone lysine methyltransferase)
- SKP2 (S-phase kinase associated protein 2)
- SMYD2 (SET and MYND domain containing 2)
- TP53 (tumor protein p53)
- TP53AIP1 (tumor protein p53 regulated apoptosis inducing protein 1)
- TRIM28 (tripartite motif containing 28)
- TTC5 (tetratricopeptide repeat domain 5)
- UBE2D1 (ubiquitin conjugating enzyme E2 D1)
- USP7 (ubiquitin specific peptidase 7)
- YY1 (YY1 transcription factor)

Gene set: p53 pathway
Link: http://public.ndexbio.org/#/network/a0de862d-6194-11e5-8ac5-06603eb7f303
